generalized dystonia
Xenopus laevis, Alliance of Genome Resources disease annotations

A dystonia that affects most or all of the body.

Identifier: DOID:0050835
Synonyms: fragments of torsion dystonia; idiopathic familial dystonia; idiopathic non-familial dystonia; symptomatic torsion dystonia
Parent terms: is a dystonia
Child terms with annotated genes: Dystonia Musculorum Deformans (8)
Evidence codes: IEA electronic annotation

Associated genes (2):
- tor1a.L (torsin family 1, member A (torsin A) L homeolog): implicated via orthology, IEA based on TOR1A (Hsa)
- tor1a.S (torsin family 1, member A (torsin A) S homeolog): implicated via orthology, IEA based on TOR1A (Hsa)

Further genes annotated to more specific terms (6):
hpca.L tubb4a.L thap1.S hpca.S thap1.L tubb4a.S
